Compound: RO0317474-000
Species: Homo sapiens
Database: Probes & Drugs

Targets (8):
- NQO2 (N-ribosyldihydronicotinamide:quinone dehydrogenase 2): inhibitor; biochemical pActivity 5.71
- CAMK2B (calcium/calmodulin dependent protein kinase II beta): inhibitor; biochemical pActivity 6.14
- PRKCB (protein kinase C beta): biochemical pActivity 5.72
- PDXK (pyridoxal kinase): inhibitor; biochemical pActivity 6.2
- ACOX1 (acyl-CoA oxidase 1): inhibitor; biochemical pActivity 6.03
- PRKCG (protein kinase C gamma): biochemical pActivity 5.72
- CDC7 (cell division cycle 7): inhibitor; biochemical pActivity 5.78
- FN3KRP (fructosamine 3 kinase related protein): inhibitor; biochemical pActivity 5.97
